# response to xenobiotic stimulus

Organism: Escherichia coli K-12
Source: Gene Ontology annotations
Aspect: biological process
Evidence codes: EXP inferred from experiment; IBA biological aspect of ancestor; IDA direct assay; IEA electronic annotation; IEP expression pattern; IGI genetic interaction; IMP mutant phenotype; ISS sequence or structural similarity

Any process that results in a change in state or activity of a cell or an organism (in terms of movement, secretion, enzyme production, gene expression, etc.) as a result of a stimulus from a xenobiotic, a compound foreign to the organism exposed to it. It may be synthesized by another organism (like ampicilin) or it can be a synthetic chemical.

Genes annotated directly (23):
- ftsI (peptidoglycan DD-transpeptidase FtsI): acts upstream of or within, IMP PMID:1103132
- acrR (DNA-binding transcriptional repressor AcrR): acts upstream of or within, IDA PMID:17644067 | involved in, IEA
- gyrA (DNA gyrase subunit A): acts upstream of or within, IMP PMID:4208771; IMP PMID:6178722; IMP PMID:770163
- yqjA (DedA family protein YqjA): acts upstream of or within, EXP PMID:24277026
- nlpD (murein hydrolase activator NlpD): acts upstream of or within, IMP PMID:19525345
- mepA (peptidoglycan DD-endopeptidase/peptidoglycan LD-endopeptidase): acts upstream of or within, IEP PMID:11344143
- acrA (multidrug efflux pump membrane fusion lipoprotein AcrA): acts upstream of or within, IGI with EcoCyc:EG11704 PMID:7651136
- sanA (DUF218 domain-containing protein SanA): acts upstream of or within, IMP PMID:8550448 | involved in, IBA
- fpr (flavodoxin/ferredoxin-NADP(+) reductase): acts upstream of or within, IMP PMID:2834327
- acrB (multidrug efflux pump RND permease AcrB): involved in, IGI with EcoCyc:EG11703 PMID:7651136
- envC (murein hydrolase activator EnvC): acts upstream of or within, IMP PMID:19525345; IMP PMID:8407802
- gyrB (DNA gyrase subunit B): acts upstream of or within, IDA PMID:9144789
- envR (DNA-binding transcriptional repressor EnvR): acts upstream of or within, IMP PMID:18567659 | involved in, IEA
- folP (dihydropteroate synthase): acts upstream of or within, EXP PMID:9449266; IMP PMID:9449266
- tolC (outer membrane channel TolC): acts upstream of or within, IMP PMID:8824631
- folA (dihydrofolate reductase): acts upstream of or within, IDA PMID:6444603
- dacC (D-alanyl-D-alanine carboxypeptidase DacC): acts upstream of or within, IMP PMID:6215397
- emrE (multidrug/betaine/choline efflux transporter EmrE): acts upstream of or within, IMP PMID:7896833
- acrE (multidrug efflux pump membrane fusion lipoprotein AcrE): acts upstream of or within, ISS PMID:8407802
- yjjG (pyrimidine 5'-nucleotidase YjjG): acts upstream of or within, IMP PMID:17286574
- radD (DNA repair helicase RadD): acts upstream of or within, IMP PMID:25425430
- acpP (acyl carrier protein): acts upstream of or within, IMP PMID:15459190
- yghB (DedA family protein YghB): acts upstream of or within, EXP PMID:24277026

Further genes annotated to more specific terms (30):
- paaG (putative ring 1,2-epoxyphenylacetyl-CoA isomerase (oxepin-CoA forming))
- mhpC (2-hydroxy-6-ketonona-2,4-dienedioate hydrolase)
- fadA (3-ketoacyl-CoA thiolase)
- hcaE (putative 3-phenylpropionate/cinnamate dioxygenase subunit alpha)
- paaB (phenylacetyl-CoA 1,2-epoxidase subunit B)
- nemA (N-ethylmaleimide reductase)
- hcaD (putative 3-phenylpropionate/cinnamate dioxygenase ferredoxin reductase subunit)
- paaA (phenylacetyl-CoA 1,2-epoxidase, monooxygenase subunit)
- paaH (3-hydroxyadipyl-CoA dehydrogenase)
- yjcS (linear primary-alkylsulfatase)
- paaX (DNA-binding transcriptional repressor PaaX)
- paaD (phenylacetate degradation protein)
- paaF (putative 2,3-dehydroadipyl-CoA hydratase)
- mhpA (3-(3-hydroxyphenyl)propanoate hydroxylase)
- mhpF (acetaldehyde dehydrogenase (acetylating) MhpF)
- paaK (phenylacetate-CoA ligase)
- paaJ (beta-ketoadipyl-CoA thiolase)
- hcaF (putative 3-phenylpropionate/cinnamate dioxygenase subunit beta)
- paaC (phenylacetyl-CoA 1,2-epoxidase, structural subunit)
- feaB (phenylacetaldehyde dehydrogenase)
- hcaB (2,3-dihydroxy-2,3-dihydrophenylpropionate dehydrogenase)
- mhpE (4-hydroxy-2-oxovalerate aldolase)
- paaY (2-hydroxycyclohepta-1,4,6-triene-1-carboxyl-CoA thioesterase)
- paaZ (fused 3-oxo-5,6-dehydrosuberyl-CoA semialdehyde dehydrogenase and oxepin-CoA hydrolase)
- paaI (phenylacetyl-CoA thioesterase)
- mhpB (3-carboxyethylcatechol 2,3-dioxygenase)
- paaE (phenylacetyl-CoA 1,2-epoxidase, reductase subunit)
- hcaC (putative 3-phenylpropionate/cinnamate dioxygenase ferredoxin subunit)
- yieF (quinone reductase)
- mhpD (2-hydroxypentadienoate hydratase)

Identifier: GO:0009410
Parent terms: is a response to chemical
Child terms with annotated genes: cellular response to xenobiotic stimulus (31)
